Organism: Sus scrofa
Source: Gene Ontology annotations
Aspect: biological process
Evidence codes: IEA electronic annotation

Genes annotated directly (1):
- DDX11 (DEAD/H-box helicase 11): involved in, IEA

Further genes annotated to more specific terms (4):
SIRT2, BEND3, SMARCA5, RRP8

GO term: nucleolar chromatin organization
Any process that results in the specification, formation or maintenance of the physical structure of nucleolar chromatin.
Identifier: GO:1990700
Synonyms: establishment or maintenance of nucleolar chromatin architecture; nucleolar chromatin organisation
Parent terms: is a chromatin organization; part of nucleolus organization
Child terms with annotated genes: rDNA heterochromatin formation (4)
